Organism: Danio rerio
Source: FishEnrichr library Phenotype GeneRIF Predicted zscore
Set type: genes predicted for the term from their co-expression with genes already linked to it

Genes (81):
- msna (moesin a)
- mef2ca (myocyte enhancer factor 2ca)
- net1 (neuroepithelial cell transforming 1)
- mylpfa (myosin light chain, phosphorylatable, fast skeletal muscle a)
- amotl2a (angiomotin like 2a)
- rab11a (RAB11a, member RAS oncogene family)
- pdlim7 (PDZ and LIM domain 7)
- naca (nascent polypeptide associated complex subunit alpha)
- cdh2 (cadherin 2, type 1, N-cadherin (neuronal))
- gfi1b (growth factor independent 1B transcriptional repressor)
- macf1a (microtubule actin crosslinking factor 1a)
- fam53b (family with sequence similarity 53 member B)
- dusp6 (dual specificity phosphatase 6)
- mcc (MCC regulator of WNT signaling pathway)
- stac3 (SH3 and cysteine rich domain 3)
- gja2 (gap junction protein, alpha 2)
- ajuba (ajuba LIM protein)
- col4a5 (collagen type IV alpha 5 chain)
- flncb (filamin C, gamma b (actin binding protein 280))
- plod1a (procollagen-lysine, 2-oxoglutarate 5-dioxygenase 1a)
- heg1 (heart development protein with EGF like domains 1)
- smyhc1 (slow myosin heavy chain 1)
- smyd1b (SET and MYND domain containing 1b)
- lfng (LFNG O-fucosylpeptide 3-beta-N-acetylglucosaminyltransferase)
- mmp15b (matrix metallopeptidase 15b)
- yap1 (Yes1 associated transcriptional regulator)
- akt2 (AKT serine/threonine kinase 2)
- rapsn (receptor-associated protein of the synapse, 43kD)
- myh10 (myosin, heavy chain 10, non-muscle)
- zeb1b (zinc finger E-box binding homeobox 1b)
- actn3a (actinin alpha 3a)
- rock2a (rho-associated, coiled-coil containing protein kinase 2a)
- meis1b (Meis homeobox 1 b)
- nppa (natriuretic peptide A)
- cav1 (caveolin 1)
- dtnba (dystrobrevin, beta a)
- notch1b (notch receptor 1b)
- lpp (LIM domain containing preferred translocation partner in lipoma)
- ybx1 (Y box binding protein 1)
- mcamb (melanoma cell adhesion molecule b)
- cavin1b (caveolae associated protein 1b)
- cemip2 (cell migration inducing hyaluronidase 2)
- mylk3 (myosin light chain kinase 3)
- itgb1a (integrin subunit beta 1a)
- ppp2r3a (protein phosphatase 2, regulatory subunit B'', alpha)
- tmod4 (tropomodulin 4 (muscle))
- gpib (glucose-6-phosphate isomerase b)
- msrb3 (methionine sulfoxide reductase B3)
- hspb7 (heat shock protein family B (small) member 7)
- zeb2a (zinc finger E-box binding homeobox 2a)
- gata4 (GATA binding protein 4)
- tpm3 (tropomyosin 3)
- myh9a (myosin, heavy chain 9a, non-muscle)
- tnnt3a (troponin T type 3a (skeletal, fast))
- lama5 (laminin subunit alpha 5)
- myo18ab (myosin XVIIIA b)
- apln (apelin)
- chrnd (cholinergic receptor nicotinic delta subunit)
- itgb3a (integrin subunit beta 3a)
- lrrc39 (leucine rich repeat containing 39)
- dysf (dysferlin, limb girdle muscular dystrophy 2B (autosomal recessive))
- cav3 (caveolin 3)
- styxl2 (serine/threonine/tyrosine interacting like 2)
- myo1cb (myosin Ic, paralog b)
- myo18aa (myosin XVIIIAa)
- cdh5 (cadherin 5)
- frem3 (Fras1 related extracellular matrix 3)
- pak2a (p21 protein (Cdc42/Rac)-activated kinase 2a)
- tgfb3 (transforming growth factor, beta 3)
- jam3b (junctional adhesion molecule 3b)
- fbn3 (fibrillin 3)
- trim63a (tripartite motif containing 63a)
- vdac2 (voltage-dependent anion channel 2)
- vclb (vinculin b)
- heatr1 (HEAT repeat containing 1)
- gata5 (GATA binding protein 5)
- nme2b.2 (NME/NM23 nucleoside diphosphate kinase 2b, tandem duplicate 2)
- smad1 (SMAD family member 1)
- vegfc (vascular endothelial growth factor c)
- col18a1a (collagen type XVIII alpha 1 chain a)
- unc45b (unc-45 myosin chaperone B)

Set: regulation of muscle contraction
